Regulator: HIC1 (HIC ZBTB transcriptional repressor 1)
Organism: Homo sapiens
Source: RegNetwork

Targets (12):
- LRP8 (LDL receptor related protein 8)
- E2F1 (E2F transcription factor 1)
- VLDLR (very low density lipoprotein receptor)
- STAT3 (signal transducer and activator of transcription 3)
- SIRT1 (sirtuin 1)
- MYC (MYC proto-oncogene, bHLH transcription factor)
- VEGFA (vascular endothelial growth factor A)
- HDAC1 (histone deacetylase 1)
- ACKR3 (atypical chemokine receptor 3)
- HIC1 (HIC ZBTB transcriptional repressor 1)
- EPHA2 (EPH receptor A2)
- CTBP1 (C-terminal binding protein 1)
